# PAK4 (p21 (RAC1) activated kinase 4)

Organism: Homo sapiens
Source: KEA3, GTEx.coexp library
Content: genes co-expressed with the kinase across GTEx samples

Co-expressed genes (300):
ABHD11 ABHD17C AFDN AFDN-DT ALS2CL ANAPC2 AP1B1 AP1M2 APH1A ARFIP2 ARHGAP8 ARHGEF16 ARHGEF19 ARHGEF35 ARHGEF5 ARRDC1 ATF6B ATP2C2 ATP2C2-AS1 BAIAP2 BAIAP2L1 BICDL2 BRD2 C19orf33 C1orf116
C1orf210 C6orf132 CA13 CAMSAP3 CAPN1 CARD10 CARD14 CBLC CBR3-AS1 CCDC120 CD164L2 CDC42BPG CDCP1 CDH1 CDK10 CDS1 CELSR1 CERS4 CGN CHMP1A CHMP4C CLBA1 CLDN4 CLDN7 CLIC3
CNTROB COASY COQ4 CORO2A CPSF1 CRB3 CTNND1 CTTN CWH43 CXADR CYB561 CYP2R1 CYTH2 D2HGDH DALRD3 DCST2 DDR1 DEGS2 DIS3L2 DTX2 DUOX1 DUOXA1 DUS1L DUS3L DYNC2I2
EFNA4 EHF EIF6 ELF3 ELMO3 EPHA1 EPHB3 EPN3 EPRS1 EPS8L1 EPS8L2 ERBB2 ERBB3 ERG28 ERGIC3 ESPN ESRP1 ESRP2 EVPL EZR F11R FAAH FAM135A FBXW9 FHDC1
FXYD3 GAK GALNT3 GGT6 GIPC1 GOLGA2 GOLGA2P7 GPBP1L1 GPRC5D-AS1 GRB7 GRHL1 GRHL2 GSS GSTO2 GTF3C1 GTF3C2 HES2 HNRNPH1 HOOK1 HOOK2 IGSF3 IGSF9 ILDR1 ILF3 INAVA
IP6K2 IQANK1 IRF6 ITPR3 JUP KATNIP KDF1 KDM2A KLF5 KLK11 KRTCAP3 L3MBTL4 LAD1 LAMB3 LARGE2 LINC01876 LINC02615 LIPH LLGL2 LMNTD2 LPIN3 LRATD1 LRATD2 LRBA LRRC1
LSR MAL2 MAPK13 MARK2 MARVELD2 MEN1 METTL25B MINK1 MIR200CHG MIR205HG MKS1 MMS19 MOV10 MST1R MYO5B NECTIN2 NECTIN4 NELFA NFRKB NHSL3 NIPAL2 NUMA1 OCLN OR2A7 OR7E91P
OVOL1 OVOL2 PAQR7 PARD6B PCNX3 PDXDC1 PFKL PGAP2 PGAP3 PHLDB3 PHRF1 PIGO PKP3 PLEKHN1 PLPP2 POLDIP3 PPFIBP2 PPIL2 PPP1R16A PRKCSH PROM2 PRPSAP1 PRRG2 PRSS16 PRSS8
PTBP1 PTK6 PTPN23 PTPRF RAB11FIP1 RAB25 RAB27B RARG RASEF RASSF7 RBBP8NL RBM47 RCC2 RDH13 RECQL5 REEP4 RER1 RETREG3 RHOV RIPK4 RNF43 RNPEP RPL18 RREB1 SACK1F
SACK1H SCAMP2 SCAMP4 SCNN1A SCRIB SDC1 SDCBP2 SDR42E1 SEC24C SEMA3F SERINC2 SETD4 SGPL1 SGSM3 SH2D3A SH2D4A SIPA1L3 SLC22A23 SLC35H1 SMARCA4 SMPD2 SPINT1 SPINT1-AS1 SPINT2 SPPL2B
SPPL3 SRC SRCAP SRSF9 SSH3 ST14 STAP2 STX19 SUDS3 SYTL1 TACSTD2 TBC1D10A TECR TEX264 TJP3 TMC4 TMED3 TMEM125 TMEM134 TMEM141 TMEM184A TMEM238 TMEM254 TMEM259 TMEM79
TMPRSS2 TNK1 TOP6BL TRPM4 TRPV4 TSTD1 TTC22 TTC39A TTLL12 TYSND1 UNK UPF1 VAMP8 VANGL2 VAV3 WDR90 WNT3A YIPF2 ZBTB5 ZBTB7C ZDHHC5 ZMYND19 ZNF212 ZNF440 ZSWIM8
